Organism: Homo sapiens
Source: Human Phenotype Ontology gene annotations

Genes with this phenotype in their diseases (15):
- SUFU (SUFU negative regulator of hedgehog signaling): Gorlin syndrome (ORPHA:377, frequent)
- CANT1 (calcium activated nucleotidase 1): multiple epiphyseal dysplasia 7 (OMIM:617719, 2/2)
- FKBP10 (FKBP prolyl isomerase 10): Bruck syndrome 1 (OMIM:259450); osteogenesis imperfecta type 11 (OMIM:610968, 19/19)
- MBTPS2 (membrane bound transcription factor peptidase, site 2): osteogenesis imperfecta, type 19 (OMIM:301014, 2/2)
- CCN6 (cellular communication network factor 6): Progressive pseudorheumatoid dysplasia (ORPHA:1159, frequent)
- IFITM5 (interferon induced transmembrane protein 5): osteogenesis imperfecta type 5 (OMIM:610967, 2/7)
- CUL7 (cullin 7): 3M syndrome 1 (OMIM:273750, 1/2)
- SLC13A1 (solute carrier family 13 member 1): hyposulfatemia with skeletal dysplasia (OMIM:621654, 2/2)
- TRPV4 (transient receptor potential cation channel subfamily V member 4): Spondylometaphyseal dysplasia, Kozlowski type (ORPHA:93314, occasional)
- FN1 (fibronectin 1): Spondylometaphyseal dysplasia, 'corner fracture' type (ORPHA:93315, occasional)
- IFT43 (intraflagellar transport 43): short-rib thoracic dysplasia 18 with polydactyly (OMIM:617866, 1/2)
- COL2A1 (collagen type II alpha 1 chain): Kniest dysplasia (ORPHA:485, occasional); spondyloepiphyseal dysplasia Stanescu type (OMIM:616583, 2/3); Spondylometaphyseal dysplasia, 'corner fracture' type (ORPHA:93315, occasional)
- NPR2 (natriuretic peptide receptor 2): Acromesomelic dysplasia, Maroteaux type (ORPHA:40, frequent)
- PTCH1 (patched 1): Gorlin syndrome (ORPHA:377, frequent); basal cell nevus syndrome 1 (OMIM:109400)
- PTCH2 (patched 2): Gorlin syndrome (ORPHA:377, frequent)

Further genes annotated to more specific terms (6):
ARSB BGN FANCC FZD2 POP1 SEC23A

Phenotype: Vertebral wedging
An abnormal shape of the vertebral bodies whereby the vertebral bodies are thick on one side and taper to a thin edge at the other.
Identifier: HP:0008422
Synonyms: anterior wedging; Wedge-shaped vertebrae; Wedged vertebrae
Parent terms: is a Abnormal vertebral body morphology
Child terms with annotated genes: Anterior wedging of T11 (2); Anterior wedging of L1 (1); Posterior wedging of vertebral bodies (2); Anterior wedging of T12 (2); Anterior wedging of L2 (1)
